Organism: Mus musculus
Source: miRecords validated targets

Validated targets (1):
- Ccnd2 (cyclin D2): PMID 21183740

microRNA: mmu-mir-98
